tny (AT5G25810)
Arabidopsis thaliana, AGRIS AtRegNet

DAP-seq targets, PMID 27203113 (1600):
4CL8, AAE5, ABCA2, ABCB1, ABCB13, ABCB16, ABCB17, ABCB9, ABCD2, ABCG12, ABCG27, ABCG39, ABCG5, ABCI21, ABI1, ABI2, ABO5, ABR1, ACA10, ACO2, ADF5, ADK1, ADL6, ADS2, AFH1,
AGF1, AGL77, AGP17, AGP18, AGP6, AHL20, ALB1, ALN, ALPHA DOX2, AME3, AMR1, AMY3, ANK1, ANTR2, AOX2, APC6, APG8A, APRL4, APRR4, ARAD1, ARC5, ARF19, ARI8, ARIA, ARP,
ARR11, AS2, ASA2, ASP2, ASPG1, ASPGB1, AT-HF, AT1G01225, AT1G01453, AT1G01540, AT1G01930, AT1G02330, AT1G02391, AT1G02810, AT1G03620, AT1G03830, AT1G04430, AT1G04660, AT1G04680, AT1G04684, AT1G04800, AT1G04930, AT1G05310, AT1G05380, AT1G05870,
AT1G06148, AT1G06720, AT1G07280, AT1G07870, AT1G07901, AT1G08165, AT1G10090, AT1G10350, AT1G10640, AT1G10657, AT1G10690, AT1G10865, AT1G11070, AT1G11100, AT1G11125, AT1G11380, AT1G11550, AT1G11850, AT1G11930, AT1G12064, AT1G12500, AT1G13310, AT1G13350, AT1G13370, AT1G13608,
AT1G13640, AT1G13820, AT1G13930, AT1G14090, AT1G14390, AT1G14450, AT1G14580, AT1G14590, AT1G14650, AT1G14940, AT1G15825, AT1G16630, AT1G17270, AT1G17620, AT1G18290, AT1G18360, AT1G18440, AT1G18486, AT1G19060, AT1G19835, AT1G19960, AT1G20132, AT1G20500, AT1G20795, AT1G20970,
AT1G21010, AT1G21470, AT1G21475, AT1G21520, AT1G21790, AT1G22065, AT1G22230, AT1G22290, AT1G22410, AT1G22480, AT1G22610, AT1G23220, AT1G23300, AT1G24530, AT1G24600, AT1G25320, AT1G25370, AT1G25570, AT1G26100, AT1G26650, AT1G26850, AT1G26880, AT1G27090, AT1G27210, AT1G27700,
AT1G28600, AT1G28630, AT1G29160, AT1G29195, AT1G29290, AT1G29470, AT1G29530, AT1G29760, AT1G30700, AT1G30720, AT1G30730, AT1G30757, AT1G30800, AT1G31080, AT1G31150, AT1G31240, AT1G31720, AT1G31850, AT1G32290, AT1G32630, AT1G32650, AT1G32975, AT1G33510, AT1G33610, AT1G33900,
AT1G35200, AT1G35570, AT1G35700, AT1G35790, AT1G35830, AT1G36150, AT1G36406, AT1G37036, AT1G45163, AT1G45688, AT1G49032, AT1G49150, AT1G49280, AT1G49390, AT1G49475, AT1G49490, AT1G49650, AT1G50450, AT1G51370, AT1G51610, AT1G52100, AT1G52342, AT1G52910, AT1G53163, AT1G53210,
AT1G53260, AT1G53610, AT1G54095, AT1G54290, AT1G54420, AT1G54500, AT1G54520, AT1G55365, AT1G55450, AT1G55690, AT1G56020, AT1G56670, AT1G58037, AT1G58643, AT1G59535, AT1G59740, AT1G59970, AT1G60380, AT1G60525, AT1G61620, AT1G61660, AT1G61860, AT1G62240, AT1G62450, AT1G63550,
AT1G63830, AT1G64290, AT1G64385, AT1G64490, AT1G64650, AT1G64700, AT1G64870, AT1G65710, AT1G67035, AT1G67750, AT1G67760, AT1G67860, AT1G68040, AT1G68390, AT1G68470, AT1G68568, AT1G68585, AT1G68820, AT1G69050, AT1G69080, AT1G69580, AT1G69950, AT1G70270, AT1G70630, AT1G71695,
AT1G71950, AT1G72120, AT1G72160, AT1G72500, AT1G72510, AT1G72700, AT1G73240, AT1G73350, AT1G74640, AT1G75000, AT1G75360, AT1G75580, AT1G75800, AT1G76185, AT1G76580, AT1G76610, AT1G76670, AT1G76870, AT1G76880, AT1G77260, AT1G77680, AT1G77880, AT1G77932, AT1G78040, AT1G78070,
AT1G78310, AT1G78480, AT1G78560, AT1G78850, AT1G79245, AT1G79600, AT1G79630, AT1G79660, AT1G80130, AT1G80180, AT1G80850, AT2G01008, AT2G01023, AT2G01080, AT2G01680, AT2G01990, AT2G02780, AT2G05580, AT2G05753, AT2G06025, AT2G09800, AT2G12462, AT2G13180, AT2G13660, AT2G13830,
AT2G15320, AT2G15345, AT2G15440, AT2G15560, AT2G15765, AT2G15880, AT2G16367, AT2G18010, AT2G18570, AT2G18670, AT2G18890, AT2G19806, AT2G19825, AT2G19850, AT2G20030, AT2G20110, AT2G20590, AT2G21180, AT2G21230, AT2G21830, AT2G22590, AT2G22690, AT2G22802, AT2G22900, AT2G23118,
AT2G23390, AT2G23540, AT2G23690, AT2G24230, AT2G24420, AT2G24560, AT2G24615, AT2G24650, AT2G25130, AT2G25200, AT2G25330, AT2G25760, AT2G26240, AT2G26692, AT2G27310, AT2G28120, AT2G28220, AT2G28510, AT2G28690, AT2G28810, AT2G29660, AT2G29970, AT2G30560, AT2G31005, AT2G32350,
AT2G32380, AT2G32520, AT2G32580, AT2G32710, AT2G33550, AT2G33690, AT2G33705, AT2G34540, AT2G34970, AT2G35570, AT2G35580, AT2G36090, AT2G36130, AT2G36950, AT2G37200, AT2G37980, AT2G38000, AT2G38070, AT2G38630, AT2G38870, AT2G38920, AT2G39980, AT2G40116, AT2G40130, AT2G40200,
AT2G40360, AT2G41170, AT2G41178, AT2G41610, AT2G41750, AT2G41770, AT2G42040, AT2G42220, AT2G42230, AT2G42270, AT2G42290, AT2G42320, AT2G42425, AT2G42520, AT2G42990, AT2G43140, AT2G43580, AT2G43795, AT2G43850, AT2G44360, AT2G44630, AT2G45180, AT2G46520, AT2G46535, AT2G46940,
AT2G47610, AT2G47844, AT2G47960, AT3G01170, AT3G01400, AT3G01430, AT3G01570, AT3G01810, AT3G01930, AT3G02060, AT3G02250, AT3G02280, AT3G02740, AT3G02750, AT3G03280, AT3G03440, AT3G03670, AT3G03776, AT3G03890, AT3G04010, AT3G04040, AT3G04050, AT3G04590, AT3G04840, AT3G05100,
AT3G05130, AT3G05470, AT3G05610, AT3G05910, AT3G06035, AT3G06130, AT3G06170, AT3G06590, AT3G06778, AT3G07120, AT3G07320, AT3G07340, AT3G07565, AT3G07760, AT3G08810, AT3G08840, AT3G09060, AT3G09140, AT3G09190, AT3G09310, AT3G09440, AT3G09540, AT3G09915, AT3G09980, AT3G10080,
AT3G10760, AT3G10810, AT3G11591, AT3G13175, AT3G13310, AT3G13500, AT3G13510, AT3G13672, AT3G13845, AT3G13900, AT3G14067, AT3G14240, AT3G14480, AT3G14800, AT3G14890, AT3G15110, AT3G15200, AT3G15470, AT3G15480, AT3G15530, AT3G15640, AT3G16510, AT3G17130, AT3G17920, AT3G18145,
AT3G18170, AT3G18230, AT3G18250, AT3G18360, AT3G18535, AT3G18777, AT3G18880, AT3G18930, AT3G18950, AT3G19320, AT3G19340, AT3G19370, AT3G19520, AT3G19660, AT3G19690, AT3G19910, AT3G19920, AT3G19990, AT3G20360, AT3G20390, AT3G20820, AT3G21290, AT3G21320, AT3G22070, AT3G22160,
AT3G22410, AT3G22415, AT3G22800, AT3G23300, AT3G23450, AT3G24190, AT3G24480, AT3G24530, AT3G24840, AT3G25030, AT3G25700, AT3G25805, AT3G25960, AT3G26130, AT3G26470, AT3G26612, AT3G26930, AT3G26950, AT3G27250, AT3G28193, AT3G28330, AT3G28430, AT3G28590, AT3G29773, AT3G30460,
AT3G31425, AT3G33058, AT3G33575, AT3G41761, AT3G41979, AT3G42148, AT3G42150, AT3G42800, AT3G43220, AT3G43270, AT3G43583, AT3G44140, AT3G44430, AT3G44450, AT3G44950, AT3G44970, AT3G45965, AT3G48460, AT3G48510, AT3G48550, AT3G48600, AT3G48860, AT3G49230, AT3G49900, AT3G50140,
AT3G50210, AT3G50250, AT3G50650, AT3G50685, AT3G50860, AT3G50925, AT3G50940, AT3G51190, AT3G51370, AT3G51720, AT3G51750, AT3G52470, AT3G53820, AT3G53890, AT3G54450, AT3G54802, AT3G54940, AT3G55290, AT3G55350, AT3G55420, AT3G55430, AT3G55690, AT3G55700, AT3G55720, AT3G56770,
AT3G57400, AT3G57420, AT3G57540, AT3G57640, AT3G57750, AT3G57780, AT3G58630, AT3G58640, AT3G58820, AT3G59052, AT3G59130, AT3G59290, AT3G59580, AT3G59660, AT3G59940, AT3G60380, AT3G60410, AT3G60420, AT3G60730, AT3G60897, AT3G60966, AT3G61420, AT3G61950, AT3G62590, AT3G62620,
AT3G63095, AT4G00530, AT4G00890, AT4G01240, AT4G01400, AT4G02010, AT4G02420, AT4G03260, AT4G03600, AT4G03823, AT4G04601, AT4G04693, AT4G05070, AT4G05556, AT4G06550, AT4G06700, AT4G07950, AT4G07965, AT4G08093, AT4G08210, AT4G08330, AT4G08555, AT4G08580, AT4G08867, AT4G09560,
AT4G10130, AT4G10270, AT4G10390, AT4G10650, AT4G11870, AT4G11876, AT4G11950, AT4G12065, AT4G12290, AT4G12650, AT4G12790, AT4G13990, AT4G14090, AT4G14300, AT4G14740, AT4G15120, AT4G15650, AT4G16040, AT4G16060, AT4G16450, AT4G16490, AT4G16550, AT4G16830, AT4G17260, AT4G17840,
AT4G17975, AT4G18030, AT4G18380, AT4G18670, AT4G19270, AT4G19390, AT4G19430, AT4G20210, AT4G20840, AT4G21437, AT4G21740, AT4G21890, AT4G22290, AT4G22505, AT4G22620, AT4G22640, AT4G23520, AT4G24160, AT4G24760, AT4G24780, AT4G24790, AT4G24805, AT4G25620, AT4G25660, AT4G26130,
AT4G26540, AT4G26830, AT4G26940, AT4G27560, AT4G27720, AT4G28080, AT4G28800, AT4G29000, AT4G29020, AT4G29030, AT4G29240, AT4G29400, AT4G29780, AT4G30097, AT4G30370, AT4G30780, AT4G31115, AT4G32780, AT4G32800, AT4G32860, AT4G33060, AT4G33310, AT4G33660, AT4G34480, AT4G34500,
AT4G34750, AT4G34910, AT4G35025, AT4G35240, AT4G35320, AT4G35510, AT4G36510, AT4G36610, AT4G36970, AT4G37483, AT4G37660, AT4G37690, AT4G37920, AT4G38030, AT4G38260, AT4G38401, AT4G38405, AT4G39170, AT4G39345, AT4G39760, AT4G39838, AT4G40045, AT4G40070, AT5G01110, AT5G01170,
AT5G01420, AT5G01670, AT5G01790, AT5G01849, AT5G01880, AT5G01980, AT5G02450, AT5G02460, AT5G02970, AT5G03030, AT5G03380, AT5G03660, AT5G04160, AT5G04550, AT5G04680, AT5G04690, AT5G04810, AT5G05090, AT5G05330, AT5G05790, AT5G06670, AT5G06700, AT5G07315, AT5G08390, AT5G08540,
AT5G09210, AT5G09430, AT5G09620, AT5G10040, AT5G10130, AT5G10410, AT5G10630, AT5G11416, AT5G12940, AT5G13030, AT5G13260, AT5G13470, AT5G13655, AT5G13810, AT5G14230, AT5G14370, AT5G15060, AT5G15581, AT5G15620, AT5G15750, AT5G16210, AT5G16350, AT5G16550, AT5G16740, AT5G17780,
AT5G18220, AT5G19570, AT5G19630, AT5G19730, AT5G20160, AT5G21100, AT5G21110, AT5G21940, AT5G22100, AT5G22875, AT5G23950, AT5G24316, AT5G25100, AT5G26740, AT5G27095, AT5G27690, AT5G28300, AT5G28442, AT5G33280, AT5G33382, AT5G34790, AT5G34930, AT5G35660, AT5G35760, AT5G35870,
AT5G35960, AT5G36210, AT5G36900, AT5G37270, AT5G37550, AT5G38310, AT5G38600, AT5G38720, AT5G39370, AT5G39410, AT5G39785, AT5G40150, AT5G40316, AT5G40540, AT5G40800, AT5G41140, AT5G41190, AT5G41450, AT5G41460, AT5G41470, AT5G41580, AT5G41670, AT5G41810, AT5G41940, AT5G42050,
AT5G42405, AT5G42570, AT5G42720, AT5G42860, AT5G43150, AT5G43400, AT5G43410, AT5G43870, AT5G44060, AT5G44080, AT5G44220, AT5G44410, AT5G44570, AT5G45730, AT5G46260, AT5G46890, AT5G46900, AT5G47290, AT5G47420, AT5G48020, AT5G48560, AT5G48900, AT5G49110, AT5G49138, AT5G49370,
AT5G49530, AT5G49920, AT5G50020, AT5G50130, AT5G50150, AT5G50860, AT5G51440, AT5G51590, AT5G51670, AT5G51800, AT5G51920, AT5G52055, AT5G53260, AT5G53270, AT5G54300, AT5G54400, AT5G54630, AT5G55010, AT5G55070, AT5G55100, AT5G55507, AT5G55570, AT5G55855, AT5G55893, AT5G56240,
AT5G56890, AT5G57010, AT5G57070, AT5G57120, AT5G57123, AT5G57310, AT5G57710, AT5G58000, AT5G58090, AT5G58375, AT5G58410, AT5G58530, AT5G60460, AT5G60615, AT5G61050, AT5G61290, AT5G61330, AT5G61350, AT5G61412, AT5G61890, AT5G61990, AT5G62560, AT5G62720, AT5G62770, AT5G62890,
AT5G62960, AT5G63100, AT5G63410, AT5G63690, AT5G64420, AT5G64735, AT5G65170, AT5G65220, AT5G65290, AT5G65300, AT5G65470, AT5G65530, AT5G65650, AT5G65660, AT5G65740, AT5G65990, AT5G66240, AT5G66810, AT5G66940, AT5G67000, AT5G67550, AT5G67640, ATA1, AtATG18a, ATBET12,
ATBETAFRUCT4, ATCHR12, ATCHX8, ATCSLA09, ATG18C, ATG8E, ATG8H, ATHAL3B, ATHB13, ATK2, ATL5, ATL9, ATM, ATMDAR2, ATMS1, ATRER1C1, AtRZ-1c, ATX1, AUX1, AVA-P2, AVP1, AXS2, BAG1, BAG3, BAM1,
BBX13, BBX16, BBX21, BCB, BEE2, BEH1, BEL10, BETA-VPE, BGAL2, BGAL3, BGLU3, BGLU6, bHLH093, BIP2, BLH2, BLI, BME3, BMY3, BPM1, BRH1, BRIZ1, BSK10, BSK7, BSK9, BT3,
BUBR1, bZIP5, bZIP7, C/VIF2, CAF2, CAK4, CAM4, CARB, CAT3, CCD7, CCP2, CCR1, CDC48C, CDEF1, CDI, CDKD1;3, CDT1, CEN2, CESA1, CESA2, CESA5, CEV1, CGR3, ChiC, CINV1,
CIPK15, CIPK4, CK1, ckl4, CLC-D, CLC-F, CLC2, CLE12, CLE14, CLE43, CLE5, CML41, CNI1, COBL11, COG0212, COL3, COPT3, COR15A, COR47, CPK15, CPSF73-II, CRCK2, CRD1, CRF1, CRF6,
CSI1, CSLC04, CSLC5, CSLD4, CSP41A, CTL2, CXE12, cycp3;1, CYCP3;2, CYP707A1, CYP707A2, CYP71B10, CYP71B22, CYP735A2, CYP77A9, CYP78A5, CYP78A9, CYP81D2, CYP81F2, CYP82G1, CYP86A2, CYP86A4, CYP91A2, CYP96A5, DAA1,
DEAR2, DEAR3, DELTA-TIP, DGK1, DGK7, DGR2, DGS1, DIS2, DOF2, DPA4, DTX35, DWF4, E2F3, EB1a, EB1B, EB1C, EDA30, EGL3, ELC, ELF7, emb1473, EMB2219, EMB2271, EMB2730, emb2742,
EMB2771, EMB3135, ENODL14, ENODL15, ENODL19, ENODL8, ERD1, ERD10, ERD2, ERD3, ERD4, ERD7, ERF-1, ERF11, ERF4, ERF7, ERF8, ERF9, ESL1, EXL4, EXL7, EXLA3, EXO70H7, EXPA10, EXPB1,
EXPB3, FBH2, FBH4, FBW2, FCLY, FH4, FH6, FH8, FIP1, FLA1, FLA15, FLA16, FLA2, FLA7, FLA8, FMO GS-OX4, FP3, FRI, FRS5, FTSZ1-1, G6PD5, GAE3, GAE6, GAF1, GATA4,
GATA5, GATA7, GATA9, GATL2, GATL3, GATL7, GAUT15, GAUT4, GCL1, GCR1, GDH2, GDPD2, GH3.1, GH9A1, GH9B1, GH9B18, GH9B7, GH9B8, GH9C2, GID1A, GIK, GIS2, GL3, GLK2, GLT1,
GLX2-5, GLYI8, GolS1, GolS3, GONST2, GOS12, GPAT6, GPP1, GRP23, GRP7, GRXS13, GSL05, GSTF10, GSTU23, GT18, GYRA, H2AXA, HA2, HA3, HAI2, HAL3A, HAM1, HAM2, HB-2, HB16,
HB25, HCD1, HDA6, HDG1, HDG11, HGPT, HKL3, HLS1, HMT-1, HPR3, HSFA3, HSL1, HTA12, HVA22D, IAA5, IBH1, ICK1, ICL, ICME-LIKE1, ICS2, IDD12, IDL5, IGPD, ILP1, IMS2,
INVH, IPT6, IQD23, IQD24, IQD3, iqd32, IRE1A, IRX15-L, JAG, JAZ4, KAI2, KAK, KCO5, KDTA, KEA4, KIN1, KIN11, KNAT4, KPHMT1, LAC10, LBA1, LBD11, LCR69, LDL1, LEA18,
LGO, LGT9, LHCA2, LOH1, LOX4, LPAT2, LRL1, LRX1, LSH4, LSH6, LTI30, LTI78, LTL1, LTP, LTP2, LUP1, LURE1.2, LYM1, MAC3A, MAN5, MAP65-8, MAP70-1, MAPKKK14, MAPKKK18, MAPKKK20,
MAT3, MCM4, MCM6, MCT2, MEE26, MEE31, MEI1, MES5, MES7, MGL, MGT4, MIR169b, MIR171b, MKK9, MLP423, MOL1, MPK20, MRH2, MRPL11, MSBP1, MSH6, MSL4, MSR1, MSR2, MSS1,
MTHFR1, MTHFR2, MTM1, MTO1, MTO3, MUR3, MYB0, MYB100, MYB22, MYB25, MYB56, MYB73, MYB87, MYBR1, MYC2, NAC046, NAC061, NAC062, NAC073, NAC2, NADP-ME4, NAGK, NBR1, NCRK, NDL2,
NDP1, NEK3, NET1B, NF-YB3, NF-YC7, NFU4, NHL12, NHL2, NIMIN-2, NIP5;1, NIP6;1, NLP7, NOI, NP3, NRAMP2, NRS/ER, NRT2.5, NSH3, NSI, NSP1, NTL9, NTRC, NTT, OBE1, OBP4,
OCT5, OEP16-1, OFP1, OFP12, OFP16, OFP7, OPCL1, OPR1, OPT1, OPT4, OSB3, OXS2, P1R3, PAB8, PAD2, PAI2, PAL1, PAL3, PAO1, PAO3, PAP22, PARVUS, PCS1, PDC2, PDC3,
PDE331, PDF1.4, PDLP1, PELPK2, PER64, PERK13, PG2, PGA4, PGL34, PGPS2, PGSIP3, PHO1, Phox1, PHS1, PHT4;2, PHYA, PI-4KBETA2, PIA1, PIF4, PIL1, PIN3, PIN4, PIN6, PIP5K6, PIRL8,
PLAT2, PLAT3, PLC1, PLC5, PLP6, PLP8, PLP9, PLPB, PME38, PME61, PMEPCRF, PMH2, PMP, PMT2, POM1, PP2C5, PP2CG1, PPa4, PPDK, pPLAIIIbeta, PPOX, PPT2, PPX1, PRA1.B1, PRA1.B2,
PRA1.B4, PREP2, PRHA, PRP2, PRP4, PSBO1, PSBP-1, PTAC13, PTAC17, PTR1, PUB23, PUB9, PUM20, PUM4, PUT2, PYL2, PYL6, PYL7, QUA1, QWRF2, RAB8C, RABA5b, RABA5E, RABH1d, RACK1C_AT,
RAD23A, RAD9, RALFL24, RALFL34, RAP2.10, RAP2.6, RAP2.9, RAS1, RBL3, RCA, RCI2B, RDUF2, RECQL2, REF6, REV, RGF4, RHA1A, RHC2A, RKF3, RKL1, RKP, RLK, RLK1, RLK902, RNS1,
ROC3, ROC5, ROF1, ROPGEF1, ROS3, RPK1, RPL, RRP4, RRP41, RSL1, RSZ22, RTNLB13, RTNLB3, RUP1, RUP2, RWA2, SADHU10-1, SADHU7-1, SAHH2, SAM-2, SAP7, SBT4.12, SCAMP2, SCL5, SCO3,
scpl48, SERAT1;1, SERPIN1, SFC, SGP2, SHN3, SHV2, SIB1, SIEL, SK13, sks15, sks17, sks5, SKS6, SLK1, SMT2, SPD1, SPL1, SPL12, SQE3, SR1, SRC2, SRF6, SRP3, SRS7,
SS2, SS3, ST2A, STN8, STO, STOMAGEN, STP12, STR16, SULTR3;2, SUN1, SUN2, SUT2, SUVR2, SUVR4, SVR1, SVR7, SWEET13, SWEET9, SYD, TAF2, TAG1, TBL2, TBL23, TBL24, TBL41,
TCP1, TCP11, TCP14, TCP8, TEL2, TET9, THFS, THO5, TIC, TINY2, TIP3;1, TLP-3, TLP2, TOE3, TPP2, TPPH, TPR3, TRM14, TRM22, TRM25, TRM4, TRM9, TRS120, TSB2, TSD2,
UBC4, UBL5, UCC3, UDG4, UGT87A2, UMAMIT20, UMAMIT44, UMAMIT7, UNE17, UNE7, UTR1, UXS1, VPS24.2, VPS35C, WES1, WIN1, WIP3, WOX1, WOX12, WRKY11, WRKY15, WRKY27, WRKY28, WRKY3, WRKY49,
WRKY58, WRKY8, XBAT33, XERICO, XIA, XIB, XTH20, XTH24, XTH32, XTH8, XXT3, XXT5, XYL1, YAB3, YAO, YKT61, YUC1, YUC4, YUC6, YUC7, ZEU1, ZFP8, ZIP5, ZW9, ZWI
